# endomembrane system organization

Organism: Danio rerio
Source: Gene Ontology annotations
Aspect: biological process
Evidence codes: IBA biological aspect of ancestor; IEA electronic annotation

A process that is carried out at the cellular level which results in the assembly, arrangement of constituent parts, or disassembly of the endomembrane system.

Genes annotated directly (3):
- hook1 (hook microtubule tethering protein 1): involved in, IEA
- hook2 (hook microtubule tethering protein 2): involved in, IEA
- vmp1 (vacuole membrane protein 1): involved in, IBA

Further genes annotated to more specific terms (175):
adgrg1 agfg1a agfg1b aktip ano11 ano6 ano7 ano9b arfgef2 arhgap21b arhgef28a atg9b atl1 atp8b1 atp8b2 atp8b3 atp8b4 atp8b5a atp8b5b bag6l baiap2a baiap2b baiap2l1a baiap2l1b baiap2l2a
baiap2l2b banf1 bet1 blzf1 bmb camlg cav1 cav4a cavin4a ccdc136b ccdc47 chmp2a chmp4ba chmp4bb chmp5b chmp6b chmp7 clasp2 clptm1l cog4 cog6 coro1ca ctdnep1a ctdnep1b dnajc13
dock1 dtnbp1a dysf emc10 emc2 emc3 emc4 emc6 emc7b fam174b fhip1b fnbp1a get1 get3 get4 golga2 golga5 golph3b gorasp1a gorasp1b hace1 jagn1a jagn1b lnpka lnpkb
lysmd3 mmgt1 mtss1 mtss1la mtss2b myo18aa myo1g myofl myrf ncln nomo obsl1b optn otofa pacsin1a pacsin1b pacsin2 pdcd10a pdcd10b pi4k2a pi4k2b plekhf2 plscr3a reep1 reep2
reep3b reep5 rtn1b rtn2a rtn3 sec16a sec22ba sec22bb serinc5 shtn1 si:ch211-51c14.1 si:ch211-71m22.1 si:ch211-71m22.3 si:ch211-71m22.5 si:ch73-170d6.4 si:ch73-206p6.1 si:dkey-62k3.6 slmapb snap23.1 snap23.2 snap25a snap25b snap29 snap47 snx18a
snx9a snx9b spast sptssb srgn stac3 steep1 surf4 syngr1b syngr2b syt7a syt7b tango2 tcap tjap1 tlcd2 tmco1 tmed2 tmed6 tmed7 tmem147 tmem170a tmem41b tmpoa tor1
tram1 trappc11 trip10a trip11 ubl4a vamp4 vamp7 vcpip1 vps18 vps37ba vps51 vrk1 vti1a washc5 xkr6a xkr6b xkr8.1 xkr8.2 xkr8.4 yipf4 yipf5 zfyve27 zgc:158270 zgc:158689 zgc:63863

Identifier: GO:0010256
Synonyms: endomembrane organization; endomembrane system organisation
Parent terms: is a cellular component organization
Child terms with annotated genes: nuclear envelope organization (15); plasma membrane organization (54); endoplasmic reticulum organization (40); Golgi organization (48); endosome organization (14); secretory granule organization (6); synaptic vesicle membrane organization (8)
